microRNA set: pyruvate transmembrane transporter activity (GO:0050833)
Species: Mus musculus
Database: miEAA, GO Annotations indirect mature

microRNAs (3):
- mmu-miR-26a-5p
- mmu-miR-9-5p
- mmu-miR-433-3p
